POU4F2 (POU class 4 homeobox 2)
Homo sapiens, ChEA3 tissue library, other lower GI

Content: genes co-expressed with the factor in samples of this tissue

Co-expressed genes (300):
RP11-552E4.3, SPTLC1P5, RBMX2P2, CYCSP45, RP11-159H3.1, AC002984.2, RPRML, PUDPP2, RPS3AP30, SCGB3A1, AANAT, SAA3P, MAJIN, EEF1DP1, GRK1, RPL12P16, RP5-877J2.1, GOLGA6D, XXBAC-BPG32J3.22, RP11-15G8.1, RP11-421N8.1, SLC38A12, RP11-700P18.2, MRPS18AP1, RPL31P11,
GOLGA6A, NBPF13P, RP11-173G21.1, RP11-67P15.1, GNB5, TEX14, SPDYE7P, RP11-345J4.3, CTD-2021A8.2, C19orf81, RP11-452D2.2, CCNP, BMS1P9, AARD, VENTX, DDX12P, CTD-2384B9.1, FANCD2OS, GGTLC2, ALG1L13P, RP11-62H7.2, MTCYBP16, B3GALT1, AP000687.1, TGM3,
SDR42E2, RP11-347C12.3, RP11-347H15.5, MIP, LILRA4, RP11-114H24.4, CR1L, NR1I3, EMC3-AS1, AC009487.6, B3GNT6, NBEAP1, RPL7AP60, FCN3, VN1R2, RP11-599B13.9, FUT8, RP11-122G18.7, DLX3, CCL22, MROH8, RPL7AP31, BMP2KL, ING1, ADRB2,
ARIH2OS, SEMA6B, ICAM2, ACADL, AMER3, BMS1P11, XXBAC-BPG111L9.8, IQCN, CCDC188, CTD-2545M3.6, PMAIP1, RP5-994D16.11, EPO, TNFRSF8, BORCS5, KB-1683C8.1, GAPDHP72, RP11-81A22.5, ZNF716, ZYG11A, UNC93B6, AC112497.1, PBOV1, ASCL5, POPDC1,
DDX10P1, MTHFD2P1, MTND2P16, F8A2, NAT16, ACTRT3, LPO, FAM27E3, IGDCC3, TMPRSS11BNL, SH2D5, HOXC11, CATSPER2P1, RPL35P4, POU2F3, CTSLP2, AQP5, RP3-449O17.1, RP11-613M10.9, CDKAL1, INO80B-WBP1, DUXAP7, DTX2P1, RP11-360D2.2, RP11-188C12.2,
CSF2RA, KCNE1, SYNPO2L, ADORA2A, SPATA2, TERT, BCDIN3D, C2orf15, SDAD1P1, RP11-490K7.4, PLA1A, LRRC37A7P, TLR7, RP11-872D17.8, AC243687.1, C8orf44, RP11-709A23.2, PDCL, MAG, UMODL1, DISP2, KIF6, PMS2P2, AMD1P4, RP11-113D6.10,
CTD-2651B20.5, KLHL32, H2BC15, IGFLR1, QPCTL, TMC6, TMEM31, CPAMD8, GRM6, CTC1, WRAP53, ZNF80, CTD-2086L14.1, RP11-144L1.8, DACT2, MTCO3P12, RPSAP70, PROC, RP11-483G21.3, CATSPERH, AS3MT, CXCL16, LURAP1, AC012454.4, NIFKP4,
OLA1P3, PRMT9, RP11-443P15.2, CYB5D2, FAM110D, MORN4, PRKCG, AMPH, CDC20B, RP11-12J10.3, RP11-113C12.4, ZNF273, CLDND2, C19orf67, FBXL8, H2AC19, ADCK1, PABIR3, BCRP7, MAGED4, AC012358.4, ICMT, OPN3, RP11-33B1.1, ZNF490,
RABEP2, TLK2P1, TVP23C, PPP1R10, GPR158, SCN11A, EEF1DP4, ACTR6, MAD1L1, ABCC10, PRR19, RASGRP3, AC073551.1, GTF2IRD1P1, NOTCH4, LINC00933, ECD, RP11-244J10.1, HMGB1P39, CHMP1B2P, H2BC8, ANGPT4, C2orf80, MTCO3P13, RP11-365F18.3,
PTGR2, CFAP161, AIRIM, ZNF277, BICDL1, H4C5, AC006042.8, TAF1L, MTHFD2L, ADAM1B, GADD45B, PKNOX1, ZNF138, SLC25A30, MMP13, MIS18A, RNF222, FAM86B1, MFSD2A, ARHGEF19, SEC14L4, CEACAM8, NCCRP1, TMEM143, TRIM60,
TMEM69, LIN52, RPL23AP77, C6orf118, SLC25A42, SHROOM1, C12orf43, PLA2G4D, YIF1B, SFT2D3, DNAJC5B, ZFP91-CNTF, IKBKGP1, NFKB2, TMEM145, STX17, TNIP3, CEACAM21, PAK5, H2AC11, PTGDR2, CTD-3092A11.1, GMPSP1, ZNF584, GRAP,
HES1, ASB11, FAM186A, AKR1E2, RPUSD1, KCNG1, COX19, FCAR, CCDC102A, RP1-34B20.21, INKA2, IAPP, NANOS1, PSTPIP1, TCF15, RP11-209M4.1, RGL3, RPL17-C18orf32, FBXO48, CHAF1B, SIRT7, CARS2, RP11-228M15.1, OOEP, SMG1P7
